Transcription factor: DBP (D-box binding PAR bZIP transcription factor)
Species: Homo sapiens
Database: ChEA3, ARCHS4 co-expression library
Content: the 300 genes whose expression follows the factor's most closely across public RNA-seq samples

Co-expressed genes (300):
TMC5, TMEM107, GAPDHP25, WDR74, TAF1D, NDUFS7, CSKMT, HES7, ABCB5, ZNF638, FSD2, H2BC15, TTI2, H4C16, H2BC26, ARGFXP1, EIF4A2, GAPDHP58, TRIM41, GAPDHP48, H2BC27P, ZNF75A, H2AC19, MAGED4, H2BP2,
PDZD7, H3C15, H3C14, KLLN, PMS2P2, RAB26, TIGD5, TRIM72, UBAP2, RPSAP48, CDC5L, SLITRK5, WFIKKN1, DNASE1, SCAND2P, PGBD4, EEF1A1P13, ZNF414, DACT3, H4C9, ST3GAL2, SHF, TOMM20P1, PCDHB1, H3C6,
NOP56, GDPGP1, H2AC25, CTC1, H4C2, BRICD5, ENO1P1, PLEKHA3, GTF2IRD2, ZSWIM1, H2BC7, H3C8, H4C15, KAZALD1, NEK8, SNHG33, ZNF688, RABGGTB, C5AR2, LRRC37A, UST, SHOX, TMEM120B, AP1M1, HS3ST1,
H2AC21, SFI1, ZNF90P3, MSLNL, MAP3K12, CA5A, ING1, DNASE1L2, MTHFD2P1, H4C8, ST8SIA1, CNR2, FCGR2A, H2BC6, ZNF557, RAB12, RNF150, SULT1A1, RBM22P2, ZNF556, BCDIN3D, EMX2, ZNF333, TMEM266, SLC25A45,
ZNF891, MARCKSL1P2, SPIRE2, HNRNPA1P54, NDUFV3, DPP9, SLC35E3, S1PR3, HEMK1, PTCH2, TSLIG3C, PUS1, MARVELD2, COA5, TLCD2, ADCY9, HMGN1P14, GAPDHP61, TNFSF13B, TRIM73, CCDC142, H3C13, P2RX5-TAX1BP3, AP4S1, TFAP4,
BPNT1, NMNAT1, H4C1, ZBTB8B, POU2F3, RHD, SCLY, KCNJ2, P2RY11, H2BC8, GNL3, SLC27A1, PTGIR, H4C5, RPL21, RABL6, ZNF774, BTBD7P1, MCRIP2, GGCX, GPR85, USP8, BEST1, ZNF26, CIMAP1B,
ZNF793, SCAND3, SH2D3A, ZNF70, PMS2P7, HYPK, OPA3, H2AC8, SCUBE1, RBMX, AFMID, METTL21A, MORN3, FAM221A, EXOSC6, EEF1A1P4, DAW1, NUGGC, ZNF324B, RPS6KA5, RILPL1, CLIC4P1, CACNA1A, ZNF8, NPFFR1,
ZNF713, POLR2J3, ZBTB8A, RPGRIP1, EEF1A1P6, HINT3, RNF225, IRF2BPL, GPR35, ZYG11A, GGA1, ALG14, H2BC18, SUZ12P1, BROX, EME2, ZNF554, SCUBE2, ZNF506, ACP4, PKMP5, RPS6KA6, H2AC12, CCNL1, ACTG1P4,
ZNF500, GAPDHP29, CDKL1, EIF4HP1, NOL9, ZNF383, BCAS4, KCNJ15, ZNF276, CLN3, NIFKP4, GEMIN6, SENP2, ZNF320, TMEM134, XPNPEP3, HEPACAM, YIPF4, ZNF850, SLC25A16, SIAE, PLPP2, ZBTB25, MPV17L, SENP3-EIF4A1,
ARHGAP44, TSPAN10, DAND5, SNX22, CNNM2, TRIM13, BTN3A2, SPRYD4, LYPD4, MTO1, SFXN2, SUMO2P17, SPSB2, MPLKIP, CCDC24, FAM124A, ZNF785, PSPN, FEM1A, TCF23, PEX26, ITGB1, RDH13, HINFP, SLC24A4,
MS4A10, ZNF665, VPS53, CATSPERG, DAPK2, MSH5, SPACA6, PDE11A, HCAR1, SFXN5, CTNNA1, TCEANC2, LINC02210, ISY1-RAB43, ZNF354B, WBP1, ACTR2, LRRC57, MOGAT3, LRRC59, MEIOC, ZDHHC24, CARD14, ACTBP1, H3C12,
H2BC5, PKD1L2, ZNF446, H4C14, PPIL6, GAPDHP60, MARVELD3, RPL23A, HDLBP, CANX, TSLIG1, ZNF431, PRR25, SLC60A2P1, LRRC37A3, GABPB2, SLC25A48, VRK3, MCF2L2, SEC61A1, RAD9A, ZNF578, TPM4, DNMT3A, ZNF844
